Disease: Joubert Syndrome 28
Species: Mus musculus
Database: Alliance of Genome Resources disease annotations
Description: A Joubert syndrome that has material basis in homozygous or compound heterozygous mutation in the MKS1 gene on chromosome 17q23.
Identifier: DOID:0110997
Synonyms: JBTS28
Parent terms: is a Joubert syndrome; is a intellectual disability
Evidence codes: IEA electronic annotation

Associated genes (1):
- Mks1 (MKS transition zone complex subunit 1): implicated via orthology, IEA based on MKS1 (Hsa)
